omega-hydroxylase P450 pathway
Sus scrofa, Gene Ontology annotations

The chemical reactions and pathways by which arachidonic acid is converted to other compounds initially by omega-hydroxylation.

Identifier: GO:0097267
Synonyms: P450 omega-hydroxylase pathway
Parent terms: is a arachidonate metabolic process
Aspect: biological process
Evidence codes: IEA electronic annotation

Genes annotated directly (1):
- CYP2U1 (cytochrome P450 family 2 subfamily U member 1): involved in, IEA
